microRNA set: DMBX1
Species: Homo sapiens
Database: miEAA, miRTarBase mature

microRNAs (1):
hsa-miR-335-5p
